Organism: Homo sapiens
Source: MSigDB 2026.2.Hs, GO biological process

Members (19):
- MAGI2 (membrane associated guanylate kinase, WW and PDZ domain containing 2)
- DACT2 (dishevelled binding antagonist of beta catenin 2)
- INHA (inhibin subunit alpha)
- NOMO1 (NODAL modulator 1)
- NCLN (nicalin)
- FST (follistatin)
- LEMD3 (LEM domain containing 3)
- NOMO3 (NODAL modulator 3)
- FSTL3 (follistatin like 3)
- SKI (SKI proto-oncogene)
- INHBA (inhibin subunit beta A)
- SMAD7 (SMAD family member 7)
- CER1 (cerberus 1, DAN family BMP antagonist)
- SMURF1 (SMAD specific E3 ubiquitin protein ligase 1)
- IGSF1 (immunoglobulin superfamily member 1)
- ACVR1 (activin A receptor type 1)
- DAND5 (DAN domain BMP antagonist family member 5)
- SMAD6 (SMAD family member 6)
- FKBP1A (FKBP prolyl isomerase 1A)

Gene list: GOBP_NEGATIVE_REGULATION_OF_ACTIVIN_RECEPTOR_SIGNALING_PATHWAY
negative regulation of activin receptor signaling pathway
Exact source: GO:0032926
